# MP_ABNORMAL_VESTIBULOCOCHLEAR_NERVE_MORPHOLOGY

Organism: Mus musculus
Source: MSigDB 2026.2.Mm, Mammalian Phenotype Ontology

any structural anomaly in the composite sensory nerve innervating the receptor cells of the membranous labyrinth; it consists of two major, anatomically and functionally distinct components, each of which have different central connections: the vestibular nerve and the cochlear nerve

Members (23):
Hoxa1, Nrp1, Atp2b2, Otulin, Tbx10, Otof, Chd7, Cacna1d, Meis2, Pax2, Kcnj10, Lama2, Tbx1, Sod1, Ntrk3, Eya1, Adgrg6, Gabrb3, Ntrk2, Igf1, Clrn1, Erbb4, Sptbn5

Exact source: MP:0001072
